1-Nitronaphthalene-5,6-oxide
Homo sapiens, Harmonizome dataset HMDB Metabolites of Enzymes

A nitronaphthalene that has formula C10H7NO3. (Chemical Entities of Biological Interest Ontology, CHEBI_34105)

Link: http://www.hmdb.ca/metabolites/HMDB60331
Set type: metabolite
Association: protein-metabolite associations by manual literature curation
Measurement: association by literature curation

Genes (20):
- MGST3 (microsomal glutathione S-transferase 3)
- GSTA5 (glutathione S-transferase alpha 5)
- GSTM1 (glutathione S-transferase mu 1)
- MGST1 (microsomal glutathione S-transferase 1)
- GSTP1 (glutathione S-transferase pi 1)
- GSTT2B (glutathione S-transferase theta 2B)
- GSTO2 (glutathione S-transferase omega 2)
- GSTA1 (glutathione S-transferase alpha 1)
- GSTA4 (glutathione S-transferase alpha 4)
- GSTK1 (glutathione S-transferase kappa 1)
- GSTM3 (glutathione S-transferase mu 3)
- GSTA2 (glutathione S-transferase alpha 2)
- GSTT1 (glutathione S-transferase theta 1)
- GSTA3 (glutathione S-transferase alpha 3)
- MGST2 (microsomal glutathione S-transferase 2)
- GSTM4 (glutathione S-transferase mu 4)
- GSTO1 (glutathione S-transferase omega 1)
- GSTM5 (glutathione S-transferase mu 5)
- GSTM2 (glutathione S-transferase mu 2)
- EPHX1 (epoxide hydrolase 1)
